Organism: Homo sapiens
Source: miEAA, NPInter mature

microRNAs (8):
hsa-miR-330-3p, hsa-miR-760, hsa-miR-326, hsa-miR-491-3p, hsa-miR-532-3p, hsa-miR-670-5p, hsa-miR-375-3p, hsa-miR-1306-3p

microRNA set: U73167.7
